GO term: glutamate synthase activity
Species: Candidozyma auris
Database: Gene Ontology annotations
Description: Catalysis of the formation of L-glutamine and 2-oxoglutarate from L-glutamate, using NADH, NADPH or ferredoxin as hydrogen acceptors.
Identifier: GO:0015930
Parent terms: is a oxidoreductase activity, acting on the CH-NH2 group of donors
Aspect: molecular function
Evidence codes: IEA electronic annotation

Genes annotated directly (2):
- B9J08_000613: enables, IEA
- CJI97_000615: enables, IEA
